Organism: Drosophila melanogaster
Source: Gene Ontology annotations
Aspect: molecular function
Evidence codes: IBA biological aspect of ancestor; IEA electronic annotation

Genes annotated directly (1):
- CG8891 (uncharacterized protein): enables, IBA; IEA

GO term: dITP diphosphatase activity
Catalysis of the reaction: dITP + H2O = dIMP + H+ + diphosphate.
Identifier: GO:0035870
Synonyms: 2'-deoxyinosine-5'-triphosphate pyrophosphohydrolase activity; deoxyinosine triphosphate pyrophosphatase activity; dITP pyrophosphatase activity
Parent terms: is a nucleoside triphosphate diphosphatase activity
